Organism: Drosophila melanogaster
Source: Alliance of Genome Resources curated wild-type expression

Genes expressed here (1):
- ct (cut): (embryonic stage 16, immunohistochemistry) PMID:12654247

Further genes annotated to more specific terms (1):
- nompC (no mechanoreceptor potential C)

Structure: larval ventral multidendritic neuron vdaD
Larval class III multidendritic neuron with its soma in a relatively posterior and ventral position in the ventral vdaA-D cluster (Grueber et al., 2003; Orgogozo and Grueber, 2005; Veling et al., 2019). Its axon fasciculates with the segmental nerve (Campos-Ortega and Hartenstein, 1997).
Identifier: FBbt:00002058
Synonyms: vmd1
Parent terms: is a larval segmental nerve sensory neuron; is a larval ventral cluster group multidendritic neuron; is a larval multidendritic class III neuron
Child terms with annotated genes: abdominal ventral multidendritic neuron vdaD (1)
